microRNA set: PURB
Species: Homo sapiens
Database: miEAA, miRTarBase mature

microRNAs (174):
hsa-miR-3912-5p hsa-miR-3125 hsa-miR-20a-5p hsa-miR-1206 hsa-miR-548at-3p hsa-miR-1301-3p hsa-miR-1827 hsa-miR-106b-5p hsa-miR-4478 hsa-miR-4659a-3p hsa-miR-1257 hsa-miR-6827-3p hsa-miR-181c-5p hsa-miR-557 hsa-miR-4728-5p hsa-miR-887-5p hsa-miR-4673 hsa-miR-4279 hsa-miR-6832-5p hsa-miR-1247-3p hsa-miR-191-5p hsa-miR-6779-5p hsa-miR-6893-5p hsa-miR-4699-3p hsa-miR-4722-3p
hsa-miR-3689c hsa-miR-548a-3p hsa-miR-7157-5p hsa-miR-548c-3p hsa-miR-7106-5p hsa-miR-5047 hsa-miR-6516-5p hsa-miR-3916 hsa-miR-548ba hsa-miR-6780a-5p hsa-miR-6499-3p hsa-miR-2116-3p hsa-miR-519b-3p hsa-miR-548aa hsa-miR-507 hsa-miR-548ar-3p hsa-miR-93-5p hsa-miR-340-3p hsa-miR-548ag hsa-miR-4477a hsa-miR-582-5p hsa-miR-20b-5p hsa-miR-6747-3p hsa-miR-145-3p hsa-miR-6727-3p
hsa-miR-6808-5p hsa-miR-548as-3p hsa-miR-6807-5p hsa-miR-548s hsa-miR-6755-3p hsa-miR-944 hsa-miR-548az-3p hsa-miR-106a-5p hsa-miR-3611 hsa-miR-1976 hsa-miR-193b-5p hsa-miR-107 hsa-miR-302b-5p hsa-miR-6783-3p hsa-miR-5687 hsa-miR-92a-3p hsa-miR-218-5p hsa-miR-4463 hsa-miR-101-3p hsa-miR-939-3p hsa-miR-526b-5p hsa-miR-3978 hsa-miR-6771-3p hsa-miR-5697 hsa-miR-1343-3p
hsa-miR-548ai hsa-miR-6742-3p hsa-miR-144-3p hsa-miR-4307 hsa-miR-4501 hsa-miR-151a-3p hsa-miR-1273h-5p hsa-miR-198 hsa-miR-6785-5p hsa-miR-548ay-3p hsa-miR-1233-3p hsa-miR-651-5p hsa-miR-4659b-3p hsa-miR-411-5p hsa-miR-519c-3p hsa-miR-181d-5p hsa-miR-875-3p hsa-miR-578 hsa-miR-940 hsa-miR-532-3p hsa-miR-450b-5p hsa-miR-136-5p hsa-miR-4716-5p hsa-miR-4713-5p hsa-miR-570-5p
hsa-miR-6883-5p hsa-miR-4504 hsa-miR-197-3p hsa-miR-23a-5p hsa-miR-455-3p hsa-miR-320b hsa-miR-4778-3p hsa-miR-3940-3p hsa-miR-3926 hsa-miR-483-5p hsa-miR-5582-3p hsa-miR-7-5p hsa-miR-6884-5p hsa-miR-519a-3p hsa-miR-618 hsa-miR-302d-5p hsa-miR-3609 hsa-miR-2053 hsa-miR-30c-1-3p hsa-miR-6876-5p hsa-miR-548ah-5p hsa-miR-3689b-3p hsa-miR-6128 hsa-miR-337-3p hsa-miR-562
hsa-miR-4645-5p hsa-miR-3929 hsa-miR-4310 hsa-miR-3689a-3p hsa-miR-485-5p hsa-miR-1303 hsa-miR-5692a hsa-miR-935 hsa-miR-548ap-3p hsa-miR-4722-5p hsa-miR-6778-3p hsa-miR-4786-5p hsa-miR-1299 hsa-miR-21-5p hsa-miR-3190-5p hsa-miR-4796-3p hsa-miR-8068 hsa-miR-3680-3p hsa-miR-181b-5p hsa-miR-30c-2-3p hsa-miR-17-5p hsa-miR-30b-3p hsa-miR-103a-3p hsa-miR-6852-5p hsa-miR-526b-3p
hsa-miR-519d-3p hsa-miR-181a-5p hsa-miR-23b-5p hsa-miR-1225-3p hsa-miR-5684 hsa-miR-6814-5p hsa-miR-548e-3p hsa-miR-3126-3p hsa-miR-567 hsa-miR-665 hsa-miR-545-5p hsa-miR-202-5p hsa-miR-4476 hsa-miR-548f-3p hsa-miR-149-3p hsa-miR-4499 hsa-miR-1298-3p hsa-miR-520f-5p hsa-miR-542-3p hsa-miR-6799-5p hsa-miR-6859-5p hsa-miR-6788-5p hsa-miR-150-5p hsa-miR-548t-3p
